Set: Oculootofacial dysplasia
Species: Homo sapiens
Database: Enrichr library Rare Diseases AutoRIF ARCHS4 Predictions
Set type: genes associated with a disease
Resource: https://amp.pharm.mssm.edu/geneshot/

Genes (200):
ABCC1 ABCD1 ABL1 ACIN1 ACTN1 ACTN4 AKT1 AKT1S1 ANAPC2 ANKRD52 ANO6 AP3D1 APH1A ARFGAP1 ARHGEF11 ARHGEF2 ATRN ATXN2L BAG6 BCL3 BCL9L BLTP2 CALR CAPN1 CAPNS1
CARM1 CDC42BPB CENPB CERS2 CHMP4B CHPF2 CLCN7 CLPTM1 CLUH CMTR1 CNOT12 CTNNA1 CTNND1 CYFIP1 DHX38 DLST DNM2 DOT1L DVL3 EIF4G1 ERF FAM120A FBRS FLII FLNA
FOSL2 FURIN GAA GAK GALNT2 GANAB GATAD2A GBF1 GCN1 GPR107 GRINA GRN H6PD HDLBP HELZ2 HNRNPUL1 HTT HUWE1 IGF2R IL13RA1 INF2 INPPL1 INTS1 ISY1-RAB43 ITGB5
ITPKC KDM2A KDM5C KHNYN LAMB2 LAMP1 LASP1 LRP1 LRP10 LRP5 LRRC59 LSS MAN2B1 MAPKAPK2 MGAT1 MGAT4B MICALL1 MINK1 MMP14 MOGS MVP MYH9 MYO1C MYO1E MYO9B
NACC1 NAGLU NCOR2 NDST1 NECTIN2 NFE2L1 NFKB2 NIBAN2 NOMO1 NOP9 NOTCH2 NPLOC4 NUCB1 OGFR P4HB PACSIN2 PCNX3 PFKFB3 PHRF1 PIEZO1 PLCB3 PLEKHM2 PLXNB2 PNPLA6 PPARD
PPP6R1 PRKCSH PRPF8 PRRC2A PTBP1 PTPN23 PXDC1 RAB35 RAB5C RAD23B RAPGEF1 REXO1 RP11-958N24.1 RRBP1 RUSF1 SBF1 SBNO2 SCAF1 SCRIB SDF4 SEC16A SEC61A1 SEPTIN9 SH3PXD2A SLC12A4
SLC38A10 SLC39A7 SLC4A2 SMG5 SNX33 SNX9 SPHK1 SPSB1 SRC SRCAP SRRM2 SUPT6H SURF4 SYMPK SZRD1 TAOK2 TBC1D2B TBC1D9B TFE3 TGOLN2 TICAM1 TJP2 TLN1 TM9SF4 TMBIM1
TMEM127 TMEM214 TMEM259 TMEM63B TNIP1 TNS3 TPCN1 TPM4 TRAPPC10 TRIM25 TRIP10 TRIP12 TRRAP TTYH3 U2AF2 UBE2Z UBR4 UPF1 VAV2 WDR1 WDR81 ZC3H12A ZC3H7B ZDHHC5 ZSWIM8
